Organism: Homo sapiens
Source: DisGeNET, curated associations
Class: Finding

Associated genes (72):
- ACTA2 (actin alpha 2, smooth muscle): score 0.30; CTD; 1 papers
- AFP (alpha fetoprotein): score 0.30; CTD; 1 papers
- AHR (aryl hydrocarbon receptor): score 0.30; CTD; 2 papers
- ALAD (aminolevulinate dehydratase): score 0.30; CTD; 1 papers
- ALOX5AP (arachidonate 5-lipoxygenase activating protein): score 0.30; CTD; 1 papers
- ALPL (alkaline phosphatase, biomineralization associated): score 0.30; CTD; 1 papers
- ATP7B (ATPase copper transporting beta): score 0.30; CTD; 1 papers
- BCL2L1 (BCL2 like 1): score 0.30; CTD; 1 papers
- CCK (cholecystokinin): score 0.30; CTD; 1 papers
- CD3D (CD3 delta subunit of T-cell receptor complex): score 0.30; CTD; 1 papers
- CD86 (CD86 molecule): score 0.30; CTD; 1 papers
- CD79B (CD79b molecule): score 0.30; CTD; 1 papers
- CCR1 (C-C motif chemokine receptor 1): score 0.30; CTD; 1 papers
- LTB4R (leukotriene B4 receptor): score 0.30; CTD; 1 papers
- COL3A1 (collagen type III alpha 1 chain): score 0.30; CTD; 1 papers
- CSF3 (colony stimulating factor 3): score 0.30; CTD; 1 papers
- CYP1A2 (cytochrome P450 family 1 subfamily A member 2): score 0.30; CTD; 1 papers
- NQO1 (NAD(P)H quinone dehydrogenase 1): score 0.30; CTD; 2 papers
- ENO3 (enolase 3): score 0.30; CTD; 1 papers
- GABRR2 (gamma-aminobutyric acid type A receptor subunit rho2): score 0.30; CTD; 1 papers
- GGT1 (gamma-glutamyltransferase 1): score 0.30; CTD; 1 papers
- GRK5 (G protein-coupled receptor kinase 5): score 0.30; CTD; 1 papers
- GPT (glutamic--pyruvic transaminase): score 0.30; CTD; 1 papers
- HK3 (hexokinase 3): score 0.30; CTD; 1 papers
- HMOX1 (heme oxygenase 1): score 0.30; CTD; 3 papers
- HSPA1A (heat shock protein family A (Hsp70) member 1A): score 0.30; CTD; 1 papers
- IL1RAP (interleukin 1 receptor accessory protein): score 0.30; CTD; 1 papers
- IL9R (interleukin 9 receptor): score 0.30; CTD; 1 papers
- IL11 (interleukin 11): score 0.30; CTD; 1 papers
- INS (insulin): score 0.30; CTD; 1 papers
- ITGB6 (integrin subunit beta 6): score 0.30; CTD; 1 papers
- JUP (junction plakoglobin): score 0.30; CTD; 1 papers
- MMP9 (matrix metallopeptidase 9): score 0.30; CTD; 1 papers
- MTHFR (methylenetetrahydrofolate reductase): score 0.30; CTD; 1 papers
- NFKB1 (nuclear factor kappa B subunit 1): score 0.30; CTD; 1 papers
- NOS2 (nitric oxide synthase 2): score 0.30; CTD; 1 papers
- NPC1 (NPC intracellular cholesterol transporter 1): score 0.30; CTD; 1 papers
- SERPINE1 (serpin family E member 1): score 0.30; CTD; 1 papers
- ABCB4 (ATP binding cassette subfamily B member 4): score 0.30; CTD; 1 papers
- SERPINA1 (serpin family A member 1): score 0.30; CTD; 6 papers
- RAC1 (Rac family small GTPase 1): score 0.30; CTD; 1 papers
- RNASE6 (ribonuclease A family member 6): score 0.30; CTD; 1 papers
- SORT1 (sortilin 1): score 0.30; CTD; 1 papers
- SC5D (sterol-C5-desaturase): score 0.30; CTD; 1 papers
- SCO1 (synthesis of cytochrome C oxidase 1): score 0.30; CTD; 1 papers
- CCL2 (C-C motif chemokine ligand 2): score 0.30; CTD; 1 papers
- SRSF5 (serine and arginine rich splicing factor 5): score 0.30; CTD; 1 papers
- ST8SIA1 (ST8 alpha-N-acetyl-neuraminide alpha-2,8-sialyltransferase 1): score 0.30; CTD; 1 papers
- SOD1 (superoxide dismutase 1): score 0.30; CTD; 1 papers
- SULT1E1 (sulfotransferase family 1E member 1): score 0.30; CTD; 1 papers
- TGM1 (transglutaminase 1): score 0.30; CTD; 1 papers
- TIMP3 (TIMP metallopeptidase inhibitor 3): score 0.30; CTD; 1 papers
- TM4SF4 (transmembrane 4 L six family member 4): score 0.30; CTD; 1 papers
- TNF (tumor necrosis factor): score 0.30; CTD; 1 papers
- TXN (thioredoxin): score 0.30; CTD; 1 papers
- TYROBP (transmembrane immune signaling adaptor TYROBP): score 0.30; CTD; 1 papers
- IL1R2 (interleukin 1 receptor type 2): score 0.30; CTD; 1 papers
- SOCS1 (suppressor of cytokine signaling 1): score 0.30; CTD; 1 papers
- NRP1 (neuropilin 1): score 0.30; CTD; 1 papers
- SOCS3 (suppressor of cytokine signaling 3): score 0.30; CTD; 1 papers
- CYP7B1 (cytochrome P450 family 7 subfamily B member 1): score 0.30; CTD; 1 papers
- NR1H4 (nuclear receptor subfamily 1 group H member 4): score 0.30; CTD; 1 papers
- DDAH1 (dimethylarginine dimethylaminohydrolase 1): score 0.30; CTD; 1 papers
- AMACR (alpha-methylacyl-CoA racemase): score 0.30; CTD; 1 papers
- TKFC (triokinase and FMN cyclase): score 0.30; GENOMICS_ENGLAND; 1 papers
- LAT (linker for activation of T cells): score 0.30; CTD; 1 papers
- HPGDS (hematopoietic prostaglandin D synthase): score 0.30; CTD; 1 papers
- TREM1 (triggering receptor expressed on myeloid cells 1): score 0.30; CTD; 1 papers
- ASAH2 (N-acylsphingosine amidohydrolase 2): score 0.30; CTD; 1 papers
- CRISPLD2 (cysteine rich secretory protein LCCL domain containing 2): score 0.30; CTD; 1 papers
- GNG8 (G protein subunit gamma 8): score 0.30; CTD; 1 papers
- CCR2 (C-C motif chemokine receptor 2): score 0.30; CTD; 1 papers

Disease: Liver Dysfunction
UMLS: C0086565
